Organism: Homo sapiens
Source: Gene Ontology annotations
Aspect: molecular function
Evidence codes: EXP inferred from experiment; IDA direct assay; IEA electronic annotation; ISS sequence or structural similarity; NAS non-traceable author statement

Genes annotated directly (6):
- PMPCB: enables, IEA; ISS
- SEC11C: enables, EXP PMID:34388369; IEA
- SEC11A: enables, EXP PMID:34388369; IEA
- SEC11B: enables, IEA
- FURIN (furin, paired basic amino acid cleaving enzyme): enables, IEA
- IMMP2L: enables, IEA

Complexes and other annotated entities (3):
- Signal peptidase complex, SEC11C variant: enables, IDA PMID:34388369
- Mitochondrial inner membrane peptidase complex: enables, NAS PMID:32443488
- Signal peptidase complex, SEC11A variant: enables, IDA PMID:34388369

GO term: signal peptidase activity
An endopeptidase that cleaves a hydrophobic, N-terminal signal or leader sequences from mitochondrial, secreted and periplasmic proteins.
Identifier: GO:0009003
Parent terms: is a endopeptidase activity
